serine binding
Escherichia coli K-12, Gene Ontology annotations

Binding to 2-amino-3-hydroxypropanoic acid.

Identifier: GO:0070905
Synonyms: Ser binding
Parent terms: is a amino acid binding; is a carboxylic acid binding; is a cation binding
Aspect: molecular function
Evidence codes: IDA direct assay

Genes annotated directly (1):
- serA (phosphoglycerate dehydrogenase): enables, IDA PMID:8771194
